Organism: Danio rerio
Source: FishEnrichr library KEGG 2019
Set type: genes taking part in a curated pathway

Genes (44):
gdpd1 plpp2b pla2g7 pla2g4ab gal3st1a pla2g10 selenoi gdpd3b pafah1b1b cept1b gdpd3a si:ch211-214p16.3 enpp6 pld3 pld1b pla2g12a pla2g3 ugt8 lpcat1 ppap2d lpcat2 plpp3 si:ch211-168k14.2 rarres3l pld1a
pla2g1b lpcat4 plpp1a pafah1b3 tmem86b plpp2a pafah1b1a pld2 agps pla2g4f.1 enpp2 chpt1 si:ch73-55i23.1 pla2g6 pla2g12b pla2g4f.2 pla2g4aa proca1 pafah1b2

Gene set: Ether lipid metabolism
